OMIM Gene-Disease Associations
Organism: Homo sapiens
Source: Harmonizome
Disease- or phenotype-causing gene mutations for heritable human diseases or phenotypes curated from biomedical publications

MYBPC1 (lethal congenital contracture syndrome 4)
TNFRSF11A (osteopetrosis, autosomal recessive 7)
COX10 (leigh syndrome due to mitochondrial cox4 deficiency)
ANK2 (cardiac arrhythmia, ankyrin-b-related)
OCLN (band-like calcification with simplified gyration and polymicrogyria; No OMIM mapping, confirmed by DO. [SN]. (Human Disease Ontology, DOID_0050656))
WNT4 (mullerian aplasia and hyperandrogenism)
BCC1 ({basal cell carcinoma, susceptibility to, 1})
ALOX5 ({asthma, diminished response to antileukotriene treatment in})
DEL22Q11.2 (chromosome 22q11.2 deletion syndrome, distal)
GCNT2 (cataract 13 with adult i phenotype)
AGT, ECE1, GNB3 ({hypertension, essential, susceptibility to})
TPM3 (nemaline myopathy 1, autosomal dominant or recessive)
SLC39A13 (spondylocheirodysplasia, ehlers-danlos syndrome-like)
DFNB85 (deafness, autosomal recessive 85)
BSND (sensorineural deafness with mild renal dysfunction)
FLNB (boomerang dysplasia; OMIM mapping confirmed by DO. [SN]. (Human Disease Ontology, DOID_0050680))
CSTA (exfoliative ichthyosis, autosomal recessive, ichthyosis bullosa of siemens-like)
POLE ({colorectal cancer, susceptibility to, 12})
HRG (thrombophilia due to hrg deficiency)
POMT1 (muscular dystrophy-dystroglycanopathy (congenital with brain and eye anomalies), type a, 1)
CD59 (hemolytic anemia, cd59-mediated, with or without immune-mediated polyneuropathy)
GLRA1 (hyperekplexia, hereditary 1, autosomal dominant or recessive)
MYLK (aortic aneurysm, familial thoracic 7)
TK2 (mitochondrial dna depletion syndrome 2 (myopathic type))
PTCPRN (thyroid carcinoma, papillary, with papillary renal neoplasia)
CDSN (peeling skin syndrome 1)
TNFRSF4 (?immunodeficiency 16)
EHBP1 ({prostate cancer, hereditary, 12})
STEAP3 (?anemia, hypochromic microcytic, with iron overload 2)
TMPO (?cardiomyopathy, dilated, 1t)
